GO term: protein targeting to ER
Species: Rattus norvegicus
Database: Gene Ontology annotations
Description: The process of directing proteins towards the endoplasmic reticulum (ER) using signals contained within the protein. One common mechanism uses a 16- to 30-residue signal sequence, typically located at the N-terminus of the protein and containing positively charged amino acids followed by a continuous stretch of hydrophobic residues, which directs the ribosome to the ER membrane and initiates transport of the growing polypeptide across the ER membrane.
Identifier: GO:0045047
Synonyms: protein targeting to endoplasmic reticulum; protein-endoplasmic reticulum targeting; protein-ER targeting
Parent terms: is a protein targeting; is a establishment of protein localization to endoplasmic reticulum
Child terms with annotated genes: SRP-dependent cotranslational protein targeting to membrane (21); post-translational protein targeting to endoplasmic reticulum membrane (18)
Aspect: biological process
Evidence codes: IBA biological aspect of ancestor; IEA electronic annotation; ISO sequence orthology

Genes annotated directly (4):
- Sec61g (Sec61 translocon subunit gamma): involved in, IEA; ISO
- Zfand2b (zinc finger AN1-type containing 2B): involved in, IBA; ISO
- Man1a1 (mannosidase, alpha, class 1A, member 1): involved in, IEA; ISO
- Edem1 (ER degradation enhancing alpha-mannosidase like protein 1): involved in, IEA; ISO

Genes annotated directly: involved in, IEA (4):
ENSRNOG00000064831, Sec61gl2, Sec61gl4, Sec61gl5

Genes annotated directly: involved in, IBA (7):
- Spcs2 (signal peptidase complex subunit 2)
- Spcs1 (signal peptidase complex subunit 1)
- Arxes2 (adipocyte-related X-chromosome expressed sequence 2)
- Spcs3 (signal peptidase complex subunit 3)
- Arxes1 (adipocyte-related X-chromosome expressed sequence 1)
- Zfand2a (zinc finger AN1-type containing 2A)
- Srprb (SRP receptor subunit beta)

Genes annotated directly: involved in, ISO (5):
- Herpud1 (homocysteine inducible ER protein with ubiquitin like domain 1)
- Sec61a1 (SEC61 translocon subunit alpha 1)
- Srp14 (signal recognition particle 14)
- Srp54a (signal recognition particle 54A)
- Vps54 (VPS54 subunit of GARP complex)

Further genes annotated to more specific terms (28):
- Bag6 (BAG cochaperone 6)
- Chmp4b (charged multivesicular body protein 4B)
- ENSRNOG00000066262
- Get1 (guided entry of tail-anchored proteins factor 1)
- Get4 (guided entry of tail-anchored proteins factor 4)
- Glp1r (glucagon-like peptide 1 receptor)
- Hspa5 (heat shock protein family A (Hsp70) member 5)
- LOC120099767 (signal recognition particle subunit SRP72-like)
- Macf1 (microtubule-actin crosslinking factor 1)
- Metazoa_SRP
- Rn7sl1 (RNA component of signal recognition particle 7SL1)
- Sec61a2 (SEC61 translocon subunit alpha 2)
- Sec61b (SEC61 translocon subunit beta)
- Sec62 (SEC62 preprotein translocation factor)
- Sec63 (SEC63 protein translocation regulator)
- Sgta (small glutamine rich tetratricopeptide repeat co-chaperone alpha)
- Sgtb (small glutamine rich tetratricopeptide repeat co-chaperone beta)
- Srp14l1 (signal recognition particle 14 like 1)
- Srp19 (signal recognition particle 19)
- Srp68 (signal recognition particle 68)
- Srp72 (signal recognition particle 72)
- Srp9 (signal recognition particle 9)
- Srpra (SRP receptor subunit alpha)
- Ssr3 (signal sequence receptor subunit 3)
- Tram1 (translocation associated membrane protein 1)
- Tram1l1 (translocation associated membrane protein 1-like 1)
- Tram2 (translocation associated membrane protein 2)
- Ubl4a (ubiquitin-like 4A)
